# heme metabolic process (GO:0042168)

Organism: Danio rerio
Source: FishEnrichr library GO Biological Process GeneRIF Predicted zscore
Set type: genes predicted for the term from their co-expression with genes already linked to it

Genes (80):
- abcc4 (ATP binding cassette subfamily C member 4 (PEL blood group))
- agt (angiotensinogen)
- ak2 (adenylate kinase 2)
- aldh1l1 (aldehyde dehydrogenase 1 family, member L1)
- aldh7a1 (aldehyde dehydrogenase 7 family, member A1)
- angptl3 (angiopoietin like 3)
- apoa4b.1 (apolipoprotein A4 b, tandem duplicate 1)
- apoba (apolipoprotein Ba)
- aqp1a.1 (aquaporin 1 (Colton blood group) a, tandem duplicate 1)
- ar (androgen receptor)
- blvrb (biliverdin reductase B)
- cat (catalase)
- cd164 (CD164 molecule, sialomucin)
- cdo1 (cysteine dioxygenase, type I)
- cisha (cytokine inducible SH2 containing protein a)
- cldn15lb (claudin 15-like b)
- cnpy1 (canopy FGF signaling regulator 1)
- csf3a (colony stimulating factor 3 (granulocyte) a)
- cyp1a (cytochrome P450, family 1, subfamily A)
- cyp3a65 (cytochrome P450, family 3, subfamily A, polypeptide 65)
- dio1 (iodothyronine deiodinase 1)
- dio2 (iodothyronine deiodinase 2)
- eepd1 (endonuclease/exonuclease/phosphatase family domain containing 1)
- elovl2 (ELOVL fatty acid elongase 2)
- esr2a (estrogen receptor 2a)
- esr2b (estrogen receptor 2b)
- f10 (coagulation factor X)
- fam53b (family with sequence similarity 53 member B)
- fgf19 (fibroblast growth factor 19)
- foxa2 (forkhead box A2)
- gamt (guanidinoacetate N-methyltransferase)
- gapdh (glyceraldehyde-3-phosphate dehydrogenase)
- gcgra (glucagon receptor a)
- gfi1b (growth factor independent 1B transcriptional repressor)
- ghrb (growth hormone receptor b)
- gpx4a (glutathione peroxidase 4a)
- hamp (hepcidin antimicrobial peptide)
- hbaa1 (hemoglobin, alpha adult 1)
- hsd17b4 (hydroxysteroid 17-beta dehydrogenase 4)
- igf1 (insulin like growth factor 1)
- igfbp1a (insulin like growth factor binding protein 1a)
- igfbp2a (insulin like growth factor binding protein 2a)
- ihha (Indian hedgehog signaling molecule a)
- ildr1b (immunoglobulin like domain containing receptor 1b)
- jak2a (Janus kinase 2a)
- kcng4b (potassium voltage-gated channel modifier subfamily G member 4b)
- leg1.1 (liver-enriched gene 1, tandem duplicate 1)
- leg1.2 (liver-enriched gene 1, tandem duplicate 2)
- mafba (MAF bZIP transcription factor Ba)
- manf (mesencephalic astrocyte-derived neurotrophic factor)
- met (MET proto-oncogene, receptor tyrosine kinase)
- mthfd1b (methylenetetrahydrofolate dehydrogenase (NADP+ dependent) 1b)
- nme2b.1 (NME/NM23 nucleoside diphosphate kinase 2b, tandem duplicate 1)
- nr5a2 (nuclear receptor subfamily 5, group A, member 2)
- optn (optineurin)
- osbpl2b (oxysterol binding protein-like 2b)
- p2rx4a (purinergic receptor P2X, ligand-gated ion channel, 4a)
- park7 (parkinson protein 7)
- pgrmc1 (progesterone receptor membrane component 1)
- pitpnaa (phosphatidylinositol transfer protein, alpha a)
- pllp (plasmolipin)
- rangrf (RAN guanine nucleotide release factor)
- rap1b (RAP1B, member of RAS oncogene family)
- rbp4 (retinol binding protein 4, plasma)
- rpl22l1 (ribosomal protein L22-like 1)
- sdc2 (syndecan 2)
- shbg (sex hormone-binding globulin)
- slc11a2 (solute carrier family 11 member 2)
- slc16a7 (solute carrier family 16 member 7)
- slc26a2 (solute carrier family 26 member 2)
- slc31a1 (solute carrier family 31 member 1)
- slc7a7 (solute carrier family 7 member 7)
- slco1d1 (solute carrier organic anion transporter family, member 1D1)
- sod1 (superoxide dismutase 1, soluble)
- tal1 (T-cell acute lymphocytic leukemia 1)
- tfa (transferrin-a)
- tfr2 (transferrin receptor 2)
- tm4sf4 (transmembrane 4 L six family member 4)
- tm4sf5 (transmembrane 4 L six family member 5)
- tspan36 (tetraspanin 36)
